# transmembrane signaling receptor activity

Organism: Pseudomonas aeruginosa PAO1
Source: Gene Ontology annotations
Aspect: molecular function
Evidence codes: IBA biological aspect of ancestor; IEA electronic annotation

Combining with an extracellular or intracellular signal and transmitting the signal from one side of the membrane to the other to initiate a change in cell activity or state as part of signal transduction.

Genes annotated directly (1):
- aer2 (aerotaxis transducer Aer2): enables, IEA; IBA

Genes annotated directly: enables, IEA (15):
- aer (aerotaxis receptor Aer)
- bdlA (biofilm dispersion protein)
- cttP (trichloroethylene chemotactic transducer CttP)
- PA1251 (chemotaxis transducer)
- PA1608 (chemotaxis transducer)
- PA1930 (chemotaxis transducer)
- PA2561 (methyl-accepting chemotaxis protein CtpH)
- PA2652 (methyl-accepting chemotaxis protein)
- PA2920 (chemotaxis transducer)
- PA4844 (chemotaxis transducer)
- PA4915 (chemotaxis transducer)
- PA5072 (chemotaxis transducer)
- pctA (chemotactic transducer PctA)
- pilJ (twitching motility protein PilJ)
- wspA (chemotaxis transducer)

Identifier: GO:0004888
Synonyms: transmembrane signalling receptor activity
Parent terms: is a signaling receptor activity
